GO term: glutathione metabolic process
Species: Danio rerio
Database: Gene Ontology annotations
Description: The chemical reactions and pathways involving glutathione, the tripeptide glutamylcysteinylglycine, which acts as a coenzyme for some enzymes and as an antioxidant in the protection of sulfhydryl groups in enzymes and other proteins; it has a specific role in the reduction of hydrogen peroxide (H2O2) and oxidized ascorbate, and it participates in the gamma-glutamyl cycle.
Identifier: GO:0006749
Synonyms: glutathione metabolism
Parent terms: is a modified amino acid metabolic process; is a sulfur compound metabolic process
Child terms with annotated genes: glutathione catabolic process (12)
Aspect: biological process
Evidence codes: IBA biological aspect of ancestor; IEA electronic annotation

Genes annotated directly: involved in, IBA (5):
gpx1a, gpx1b, gstm.3, gstt1a, hagh

Genes annotated directly: involved in, IEA (6):
- gsto2 (glutathione S-transferase omega 2)
- si:dkey-222h21.12 (si:dkey-222h21.12)
- ggt1b (gamma-glutamyltransferase 1b)
- ggt1a (gamma-glutamyltransferase 1a)
- gsr (glutathione-disulfide reductase)
- ggt5a (gamma-glutamyltransferase 5a)

Further genes annotated to more specific terms (8):
ggt1l2.1 chac1 si:ch73-236c18.3 ggt1l2.2 oplah ggt5b ggt7 chac2
